# Bilateral perisylvian polymicrogyria

Organism: Homo sapiens
Source: Orphanet rare diseases and associated genes

Associated genes (3):
- SRPX2 (sushi repeat containing protein X-linked 2): candidate gene tested, (not yet assessed) PMID:16497722
- PI4KA (phosphatidylinositol 4-kinase alpha): disease-causing germline mutation(s), PMID:25855803
- ADGRG1 (adhesion G protein-coupled receptor G1): disease-causing germline mutation(s), PMID:24531968

Identifier: ORPHA:98889
Parent terms: is a Bilateral polymicrogyria
